Organism: Caenorhabditis elegans
Source: WormBase phenotype annotations

Genes whose perturbation gives this phenotype (21):
- atm-1 (Serine/threonine-protein kinase ATM): (allele) WBPaper00031857
- C06A1.9 (ncRNA): (allele) WBPaper00031857
- cdc-48.1 (Transitional endoplasmic reticulum ATPase homolog 1): (allele) WBPaper00031857
- cnx-1 (Calnexin): (allele) WBPaper00026928
- crp-1 (Cdc-42 Related Protein): (allele) WBPaper00031857; (RNAi) WBPaper00031857
- crt-1 (Calreticulin): (allele) WBPaper00030877
- dnj-7 (J domain-containing protein): (RNAi) WBPaper00032192
- ero-1 (Endoplasmic oxidoreductin;Endoplasmic reticulum oxidoreductin-1): (RNAi) WBPaper00046403
- F08B1.8 (ncRNA): (RNAi) WBPaper00041045
- ire-1 (Serine/threonine-protein kinase;non-specific serine/threonine protein kinase): (allele) WBPaper00030877
- kgb-1 (GLH-binding kinase 1): (allele) WBPaper00032209
- pek-1 (Eukaryotic translation initiation factor 2-alpha kinase pek-1): (allele) WBPaper00005044
- pmk-1 (Mitogen-activated protein kinase pmk-1): (allele) WBPaper00040453
- rnf-121 (E3 ubiquitin ligase rnf-121): (allele) WBPaper00036076; (RNAi) WBPaper00036076
- shc-1 (SHC-transforming protein homolog 1): (allele) WBPaper00032209
- smut-1 (Synthetic MUTator): (allele) WBPaper00030877
- uggt-1 (UDP-Glucose Glycoprotein glucosylTransferase): (RNAi) WBPaper00040397
- uggt-2 (UDP-glucose:Glycoprotein Glucosyltransferase): (RNAi) WBPaper00040397
- vhp-1 (Tyrosine-protein phosphatase vhp-1;protein-tyrosine-phosphatase): (RNAi) WBPaper00041045
- xbp-1 (X-box-binding protein 1): (allele) WBPaper00032255; (allele) WBPaper00051473
- Y32F6B.5 (ncRNA): (allele) WBPaper00031857

Phenotype: tunicamycin hypersensitive
Animals respond to tunicamycin at a lower concentration or a shorter exposure compared to control animals.
Identifier: WBPhenotype:0001724
Parent terms: is a tunicamycin response variant; is a chemical hypersensitive
